Organism: Homo sapiens
Source: CellMarker 2.0
Tissue: Undefined
Condition: normal

Marker genes (15):
- TNFRSF4 (TNF receptor superfamily member 4): reported as OX40; review (PMID 32305296)
- ENTPD1 (ectonucleoside triphosphate diphosphohydrolase 1): reported as CD39; review (PMID 32305296)
- CTLA4 (cytotoxic T-lymphocyte associated protein 4): reported as CTLA-4; experiment (PMID 32989329, 33328215, 34548323); review (PMID 31862128, 32305296, 35296094)
- ITGAE (integrin subunit alpha E): reported as CD103; review (PMID 32305296)
- IKZF2 (IKAROS family zinc finger 2): review (PMID 32305296)
- TNFRSF18 (TNF receptor superfamily member 18): reported as GITR; review (PMID 32305296)
- CD4 (CD4 molecule): experiment (PMID 30833946, 33795515); review (PMID 33936120)
- ITGA4 (integrin subunit alpha 4): review (PMID 32305296)
- FOXP3 (forkhead box P3): review (PMID 32305296)
- ICOS (inducible T cell costimulator): experiment (PMID 32989329)
- IL2RA (interleukin 2 receptor subunit alpha): reported as CD25; experiment (PMID 30833946, 32989329, 33328215); review (PMID 31028434, 31862128, 32843638, 33936120)
- IL7R (interleukin 7 receptor): reported as CD127; experiment (PMID 32695107, 34844647)
- REL (REL proto-oncogene, NF-kB subunit): experiment (PMID 33328215)
- NRP1 (neuropilin 1): review (PMID 32305296)
- LAYN (layilin): experiment (PMID 33328215)

Cell type: Regulatory T(Treg) cell, Undefined
Cell Ontology: CL:0000815
Papers: The Regulatory T Cell in Active Systemic Lupus Erythematosus Patients: A Systemic Review and Meta-Analysis. Frontiers in immunology 2019 (PMID 30833946) | T cell pathology in skin inflammation. Seminars in immunopathology 2019 (PMID 31028434) | Regulatory T(Treg) cells in health and autoimmune diseases: New insights from single cell analysis. Journal of autoimmunity 2019 (PMID 31862128) | The progress and prospect of regulatory T cells in autoimmune diseases. Journal of autoimmunity 2020 (PMID 32305296) | T-Cell Dependent Immunogenicity of Protein Therapeutics Pre-clinical Assessment and Mitigation-Updated Consensus and Review 2020. Frontiers in immunology 2020 (PMID 32695107) | The updated landscape of tumor microenvironment and drug repurposing. Signal transduction and targeted therapy 2020 (PMID 32843638) | Functional CRISPR dissection of gene networks controlling human regulatory T cell identity. Nature immunology 2020 (PMID 32989329) | CRISPR Screening of CAR T Cells and Cancer Stem Cells Reveals Critical Dependencies for Cell-Based Therapies. Cancer discovery 2020 (PMID 33328215)
